Organism: Rattus norvegicus
Source: Gene Ontology annotations
Aspect: biological process
Evidence codes: IEA electronic annotation; IMP mutant phenotype; ISO sequence orthology; ISS sequence or structural similarity

Genes annotated directly (12):
- Adcyap1r1 (ADCYAP receptor type I): involved in, IMP (has input Adcyap1) PMID:18541665
- Bnip2 (BCL2 interacting protein 2): acts upstream of or within, ISO
- Cdon (cell adhesion associated, oncogene regulated): acts upstream of or within, ISO
- Erbb2 (erb-b2 receptor tyrosine kinase 2): involved in, IEA
- Frmd7 (FERM domain containing 7): acts upstream of or within, ISO
- Itgav (integrin subunit alpha V): involved in, IEA; ISO
- Reln (reelin): acts upstream of or within, ISO | involved in, ISS
- Sos1 (SOS Ras/Rac guanine nucleotide exchange factor 1): involved in, IMP PMID:20219970
- Sos2 (SOS Ras/Rho guanine nucleotide exchange factor 2): involved in, IMP PMID:20219970
- Src (SRC proto-oncogene, non-receptor tyrosine kinase): involved in, IEA; ISO
- Tgm2 (transglutaminase 2): involved in, ISS
- Wnt5a (Wnt family member 5A): involved in, ISO

Further genes annotated to more specific terms (73):
Arpp19, Akap13, Dok7, Notch1, Adgrg1, Apoa1, Arrb1, F11r, Lrp4, Ccr7, Synpo2l, Fxr1, Igf1, Dynlt1, Fnta, Rasgrf1, Lpar2, Rtn4, Tns3, Rasgef1a, Plxnb1, Map4k4, Musk, Camk2d, Map2k1,
Ccl19, Tek, Kitlg, Mmd2, Pik3cb, Gpr55, Crk, F2r, Csf1, Robo1, Arhgef10, Shoc2, Kras, Lpar1, Ngfr, Gpr4, Ntrk1, Ngf, Sema4d, Mcf2l, Fgf10, Col3a1, Abra, Arhgef5, Rtn4r,
Pik3cg, Arhgef2, Nrg1, F2rl1, Agrn, AABR07031491.2, Crkl, Notch2, Rasgrp1, Dag1, Auts2, Csnk1a1, Mapre2, Prag1, Epo, Dgki, Lama1, Arhgef15, Picalm, Hras, Pdgfrb, Whr1, Fermt2

GO term: positive regulation of small GTPase mediated signal transduction
Any process that activates or increases the frequency, rate or extent of small GTPase mediated signal transduction.
Identifier: GO:0051057
Synonyms: positive regulation of small GTPase-mediated signal transduction; up regulation of small GTPase mediated signal transduction; up-regulation of small GTPase mediated signal transduction; upregulation of small GTPase mediated signal transduction
Parent terms: is a regulation of small GTPase mediated signal transduction; is a positive regulation of intracellular signal transduction
Regulates: positively regulates small GTPase-mediated signal transduction
Child terms with annotated genes: positive regulation of ARF protein signal transduction (3); positive regulation of Rac protein signal transduction (24); positive regulation of Rho protein signal transduction (30); positive regulation of Ras protein signal transduction (23)
